Disease: dysostosis with predominant craniofacial involvement
Species: Homo sapiens
Database: GenCC gene-disease validity submissions
Identifier: MONDO:0800085

Genes (1):
- FOXI3 (forkhead box I3): strong (autosomal dominant, PanelApp Australia) PMID:36260083
